Relations of Homo sapiens FCAMR in curated interaction databases, through Pathway Commons

FCAMR interacts with HNF1A (BIND) [PMID 14988562]; HNF4A (BIND) [PMID 14988562]; TP53 (BioGRID) [PMID 21988832].